Organism: Homo sapiens
Source: ChEA3 tissue library, endocrine glands
Content: genes co-expressed with the factor in samples of this tissue

Co-expressed genes (300):
KB-1980E6.2, CCL16, KCNA7, RPL3P6, RPL7P47, C5AR2, MTND2P16, RAD51D, MTND5P9, GDF9, MLKL, GDF5-AS1, SH2D3C, IRGM, DMBX1, RPL23AP74, NUP42, MROH7-TTC4, GAPDHP72, RP11-294O2.1, MRPS17P1, CTC-451P13.1, RSKR, RP11-553N16.1, PRSS27,
INHBE, RPL3P2, KIRREL3, DAPK1, RP1-228H13.1, HUNK, REEP6, MDS2, RPS4XP17, RAB42, RP11-613F7.1, PHACTR3, KRT42P, TMEM239, NRN1L, ALOX15, RP4-803A2.1, H3P36, GOLGA6L1, RP11-57C19.2, RPS12P26, RP11-9D8.1, GAPDHP62, FAM47B, MTHFD2P2,
DAOA, RP11-467J12.4, RP11-339B9.1, EEF1GP3, ZBP1, CYP51A1P1, COX4I1P2, EEF1GP7, SLC6A4, RP11-644F5.10, PODNL1, LDHAL6A, CMPK2, SLC7A10, HSPB2-C11orf52, RP11-111F16.2, RP11-797H7.1, AC092933.4, RP11-7D5.2, HSPB2, ARF1P2, RP11-61L23.2, NCF1, LTO1, ST13P15,
CYP2R1, TMC7, HAT1, CDHR4, NDNF, SPATA31C1, CHST9, RPS27P29, MTCO2P2, LHFPL5, SMIM11, ZNF225, RTBDN, ITK, RPL21P8, NLRC3, ZNF619, GLIPR1L2, AC004453.8, TPK1, CCT8P1, DSN1, CARD14, MDGA1, LLPH,
RPS3AP5, CADPS, TMPRSS7, MAS1, GAL3ST4, GIPC2, PAQR7, VWA2, RP3-403A15.5, UBE2F-SCLY, HSD11B1L, CYP20A1, CA6, TCF7L2, ZFP82, RP5-961K14.2, HSPE1P10, RPL18AP15, GNRHR2, HHIPL1, PSMC6, SPACA9, MIR9-1HG, ZNF382, RABAC1,
RP5-1000K24.2, GALNT6, ZNF366, LANCL3, RP4-701O16.5, AC010886.2, ZFR2, APOF, SLC30A3, SCN3B, ZNF670-ZNF695, POLR3K, PNPLA5, IGHVII-44-3, CTC-543D15.1, APOBEC3D, MTND1P9, DENND2A, RAB3IP, CFAP20DC, POLR2J4, SEC14L4, KLHL33, C9orf72, FAM227A,
CD3G, AB019441.29, C6orf141, DNAJC18, TCF23, RP11-473P24.2, RP11-330L19.2, HRG, PRND, NANOG, ZNF114, RASA2, RPL21P33, PDE6A, FOLH1, CPT1C, TTC38, CTF1, UPB1, NDUFB6, THOC5, MT3, PLEKHH2, EEF1A1P12, IGF2BP1,
POU2AF1, ADGRF2P, TMEM44, CENPV, TMEM78, SPATA2L, ACOT13, TIMM10B, NETO2, AP2S1, CARD8, ANKEF1, RP11-777J24.1, CCDC196, FTH1P3, GTPBP3, DENND2C, LYRM9, SHISAL2A, CCDC159, VPS33A, SIRPB2, BCL2L14, WNT9B, REXO1L1P,
GJD2, PPIL6, RCSD1, RPL21P135, ANAPC13, EEF1A1P10, TMEM130, RPL3P12, PLEK2, GRM3, RP11-544A12.5, SLC16A4, MYO18A, IFT22, ABHD1, TYW5, PEAK3, FBXO36, DNAAF10, OPRD1, REEP2, AL354828.2, CNR2, TBC1D30, ABCB9,
AP005901.1, GAPDHP68, AGBL5, NPC1L1, ZNF527, SNCAIP, HERPUD2, SPNS2, LSM11, AL354822.1, NUBP2, PDP2, COA8, UQCRQ, MAMDC4, BAIAP2L1, NFKBID, JTB, ABCA17P, SDR42E1, ANKUB1, RP11-44D5.1, CMSS1, SPACA6, GPR157,
FRMPD1, NAGPA, CTRC, STX5, TMEM116, PSMG4, ARL11, PGBD4, TSPAN10, CISD3, EEF1A1P8, NQO2, PAOX, NME4, DTWD2, PHAX, CTB-134H23.3, DOCK8-AS1, NLGN3, PAK3, MTCO1P22, RP13-198D9.4, NPFFR1, RPGRIP1L, ARHGEF28,
DYNC1I2, RP11-25I15.1, TUSC3, CTC-454I21.3, MTCL1, RP11-515E23.1, TMEM213, AP4S1, RPS26P11, PTCD1, SEH1L, TRAPPC2B, ZNF554, RPAIN, UBE2V2, SIDT1, C2orf92, LILRA5, TRIM46, NPM1P34, GAPDHP58, LRRTM1, JHY, AQP6, ZNF585A

Transcription factor: FOXI3 (forkhead box I3)
